ZNF274 (zinc finger protein 274)
Homo sapiens, ChEA3 tissue library, all tissues

Content: genes co-expressed with the factor in samples of this tissue

Co-expressed genes (300):
POU5F1P5, RPL23AP47, RP11-12A20.12, GATA1, ZNF415P1, SPATA33, SIRAL2, AC013474.4, MTCO3P39, PMFBP1, HDC, TASP1, CLC, AC006014.7, AKAP17A, VN1R110P, REEP4, ZNF611, SLC25A33, PTRH2, OR2B6, KCTD10, CBX3P2, KRT42P, CYP2AC1P,
RP11-180I4.1, OR4C2P, POLN, CHD2, LUC7L, OR2B2, RP3-428A13.1, CTA-351J1.1, MICU1, AMZ2P2, RPL9P5, EID2B, NDUFAF5, RP11-1396O13.2, BP-2189O9.2, SURF1, ZFYVE27, DPP8, C3orf85, PKN3, BRAP, C1QTNF12, HIVEP1, MS4A2, ZNF764,
TUFMP1, EIF4EBP3, FAM156A, C5AR2, RP11-307A17.2, AP4S1, ZNF529, CALHM1, SLC22A2, RP1-99E18.2, SPNS1, PRELID2, OPA3, ENDOV, RP11-153M7.3, KANSL3, RP11-334E6.2, ZNF133, AC019129.1, CPA3, ZBTB8B, RP11-193F5.4, MIIP, ZNF500, TMX4,
LY6G5B, HINFP, ZSCAN30, RABGEF1, DDX50P1, PI4KAP2, EPC1, TEX11, UNC93B6, RP11-257K9.8, FTCDNL1, SLC7A4, PROSER3, RP11-30K9.7, RP11-167N24.3, GNRHR2, GAPDHP42, PDZRN4, ZNF8, SLC35G1, AC006014.8, RDH13, SLC35E3, C6orf136, CYB5R5,
TBC1D27P, STAG3L5P, ZNF26, PLEKHM1P1, SAXO5, ZNF791, ANKS3, HEXD, ZNF101, TTLL3, AC108059.1, STOML1, NIBAN3, CHST12, CLCN3P1, CTB-85P21.1, ZNF552, ZNF426, TMEM198B, CARD14, RILPL2, RP11-619A10.1, TMEM18, RP11-2I17.1, CATSPERG,
CCDC120, ATP6V0A2, DRAXIN, LRRC36, RP11-669B18.1, TCAF2, FNBP4, PARP6, ZNF793, RASA4CP, MARK3, ZNF548, PYCR3, DIS3L, MTND1P15, TSSC2, CLK3, ZNF264, ZNF480, PDCD6IPP2, TRMT10A, KRT18P1, OTUB2, GUSBP3, KMT2E,
LMBR1L, AC156455.2, LUC7L3, CFAP97D1, HELB, EP400P1, ZNF431, WDR55, AMBN, HNRNPA3P15, RP11-111M22.2, POTEE, INIP, SETDB2, POLR2J3, LINC02210, REDIC1, LRMDA, TUBB2BP1, SGK3, PGM5P2, ZNF674, TSPYL6, AC243756.1, PPP1R3D,
SAG, RP11-44F14.1, ZNF506, AGO3, TSLIG3C, DLX5, ERICH1, MPV17L, POFUT4, MED17, LRIG2, AL353898.1, C15orf40, PLK3, ZKSCAN3, ZBTB25, CTB-50L17.14, SMIM31, FLACC1, CCNB3P1, HEMK1, AC092798.2, C8orf74, AL354828.2, ZNF713,
CXCR4, SEPTIN14, RBM5, SPP2, CTD-2245F17.3, PRELID3A, ERV3-1, NAGK, RP11-15K19.2, SETP11, TCF23, CRLF3, LETM2, PAFAH1B3, ATP6AP1L, REL, CSPG4P12, SDE2, AP000347.2, GTPBP4, PHIP, DGKD, CCDC142, ATAT1, LRCH3,
WHAMM, SLFN12L, CTD-2542C24.2, PARGP1, GUSBP2, ZNF667, LRRC57, PCED1A, RP11-480I12.9, ZNF470, ODAPH, NPM1P37, ZNF689, RP11-583F2.1, CCDC13, C2orf92, RP3-499B10.3, CORO7, CTD-2547L16.3, NCOR1, IER5, ACOT11, RSKR, C2CD3, TCEANC2,
ZNF382, SRARP, PGPEP1, AC009967.3, RPL7P19, RNF125, FBXL20, GDAP1L1, PSMD12P1, SIDT2, MSH5, DDX5, ALG13, ZNF726, MCOLN1, AP1M1, KCNMB1, ZNF639, RP1-274L7.4, EIF1, OR7D2, TAF8, TRIM66, ZNF785, GRIPAP1,
RHEX, PCDHB16, ZNF735, RPS6KA5, KIF6, FCSK, GATD1, PACRGL, ATF6B, DNAAF9, NLRP12, SLC25A45, CLN3, PPIAL4E, DLX6, KBTBD6, ZNF224, RP11-74M13.4, DPY19L2P2, ZNF687, INPP5K, CLEC17A, MRNIP, EGFL8, ZC4H2
